Organism: Homo sapiens
Source: Enrichr library DSigDB
Set type: genes related to a drug: targets, kinase assay hits, perturbation signatures and literature links
Resource: http://tanlab.ucdenver.edu/DSigDB/DSigDBv1.0/

Genes (16):
- DRD1 (dopamine receptor D1)
- CYP2D6 (cytochrome P450 family 2 subfamily D member 6 (gene/pseudogene))
- HSD17B10 (hydroxysteroid 17-beta dehydrogenase 10)
- UBE2M (ubiquitin conjugating enzyme E2 M)
- PABPC1 (poly(A) binding protein cytoplasmic 1)
- MPI (mannose phosphate isomerase)
- TRA (T cell receptor alpha locus)
- CYP1A2 (cytochrome P450 family 1 subfamily A member 2)
- GFER (growth factor, augmenter of liver regeneration)
- MAPT (microtubule associated protein tau)
- NAE1 (NEDD8 activating enzyme E1 subunit 1)
- HIF1A (hypoxia inducible factor 1 subunit alpha)
- CHRNA4 (cholinergic receptor nicotinic alpha 4 subunit)
- CHRNB2 (cholinergic receptor nicotinic beta 2 subunit)
- EIF4H (eukaryotic translation initiation factor 4H)
- CYP3A4 (cytochrome P450 family 3 subfamily A member 4)

Gene set: Boldine TTD 00002527
